Organism: Caenorhabditis elegans
Source: WormEnrichr library Coexpression Predicted GO Molecular Function 2018
Set type: genes predicted for the term from their co-expression with genes already linked to it

Genes (161):
abhd-3.2, AC3.5, acaa-2, acox-1.4, afmd-2, alh-9, amt-4, anmt-2, aprt-1, apy-1, aqp-8, aqp-9, argn-1, asg-2, atp-5, B0250.5, bca-1, bca-2, best-14, C14B9.10, C26B9.5, C34C12.8, C45E5.1, cbs-1, cdd-2,
ceeh-1, ceeh-2, cpr-5, cpr-8, cri-2, cri-3, ctsa-1.1, ctsa-2, ctsa-4.1, cyn-1, cyp-33C9, daf-22, dhcr-24, dhod-1, dhs-3, dnpp-1, dpm-1, ech-5, ech-7, eif-6, elo-2, elo-5, elo-6, eppl-1, etfa-1,
F09E5.3, F26H9.5, F32H5.1, F35C8.5, F35F10.1, F42H10.6, F53F1.3, F56F10.1, fat-6, fkb-8, gba-1, gcp-2.1, gcst-1, ges-1, glt-1, gly-8, got-1.2, got-2.2, gst-1, gst-10, gst-36, gst-42, gstk-1, gsto-1, gta-1,
haao-1, haf-4, hpd-1, hpo-8, hprt-1, hrg-4, hrg-7, hsd-3, iscu-1, K12H4.7, kat-1, kin-15, klo-1, kmo-1, lcmt-1, lgc-32, mai-2, mct-3, mev-1, misc-1, mpc-1, mpc-2, mppa-1, mrpl-11, mrpl-13,
mrpl-39, mtss-1, natb-1, nduf-9, ndus-8, nmrk-1, nstp-2, nstp-4, oatr-1, pas-2, pas-5, pbs-4, pbs-5, pcp-2, pfn-2, pgk-1, pgp-3, psme-3, qdpr-1, R07E3.4, R07E4.3, R09F10.1, ran-4, rhi-1, rhr-1,
rhr-2, sdhd-1, slc-36.2, slc-9B.2, sod-1, sod-2, spl-1, sucl-2, suox-1, swt-7, T02G5.7, T02H6.11, T10F2.2, T27E9.2, tba-4, tin-13, tomm-20, ttx-7, txt-11, ugt-12, ugt-16, ugt-17, ugt-21, ugt-25, ugt-42,
ugt-48, ugt-58, ugt-66, ugt-7, vem-1, vha-4, vha-9, W02B12.1, Y62E10A.13, Y7A5A.1, zmp-3

Gene list: aldo-keto reductase (NADP) activity (GO:0004033)
